Tubulovillous adenoma
Homo sapiens, DisGeNET, all sources

UMLS: C0334307
Class: Neoplastic Process

Score below 0.1, mostly text-mined (20):
KRAS, BRAF, TP53, APC, CALR, CEACAM4, CTNNB1, FAP, GNAS, IGF2, MGMT, MLH1, MMP1, MMP7, MMP14, TRIM21, SEPTIN9, HPSE, TLR7, MIR486-1
